microRNA set: response to ozone (GO:0010193)
Species: Mus musculus
Database: miEAA, GO Annotations indirect mature

microRNAs (9):
mmu-miR-1187, mmu-miR-466e-5p, mmu-miR-466p-5p, mmu-miR-466l-5p, mmu-miR-3062-5p, mmu-miR-466d-5p, mmu-miR-466k, mmu-miR-466a-5p, mmu-miR-466i-5p
